Organism: Homo sapiens
Source: Enrichr library lncHUB lncRNA Co-Expression
Set type: genes whose expression correlates most with the named gene across public RNA-seq samples
Resource: https://amp.pharm.mssm.edu/lnchub/

Genes (100):
- PCDHGC5 (protocadherin gamma subfamily C, 5)
- TUBB2B (tubulin beta 2B class IIb)
- GDF1 (growth differentiation factor 1)
- GFAP (glial fibrillary acidic protein)
- PSRC1 (proline and serine rich coiled-coil 1)
- CLIP2 (CAP-Gly domain containing linker protein 2)
- RFX4 (regulatory factor X4)
- PCDHGA11 (protocadherin gamma subfamily A, 11)
- MAPK8IP1 (mitogen-activated protein kinase 8 interacting protein 1)
- PCDHGA8 (protocadherin gamma subfamily A, 8)
- SOX11 (SRY-box transcription factor 11)
- POU3F2 (POU class 3 homeobox 2)
- NOVA2 (NOVA alternative splicing regulator 2)
- PCDHGA12 (protocadherin gamma subfamily A, 12)
- CDKL3 (cyclin dependent kinase like 3)
- DENND2A (DENN domain containing 2A)
- GPM6A (glycoprotein M6A)
- ARHGAP33 (Rho GTPase activating protein 33)
- JAKMIP2 (janus kinase and microtubule interacting protein 2)
- GDI1 (GDP dissociation inhibitor 1)
- CRMP1 (collapsin response mediator protein 1)
- CACNG7 (calcium voltage-gated channel auxiliary subunit gamma 7)
- DPF1 (double PHD fingers 1)
- MAGED4B (MAGE family member D4B)
- FEZ1 (fasciculation and elongation protein zeta 1)
- GPR173 (G protein-coupled receptor 173)
- NCAM1 (neural cell adhesion molecule 1)
- FAM131B (family with sequence similarity 131 member B)
- BMERB1 (bMERB domain containing 1)
- CERS1 (ceramide synthase 1)
- DCLK2 (doublecortin like kinase 2)
- DPYSL4 (dihydropyrimidinase like 4)
- PTPRZ1 (protein tyrosine phosphatase receptor type Z1)
- ILDR2 (immunoglobulin like domain containing receptor 2)
- PCDHGA5 (protocadherin gamma subfamily A, 5)
- DNAJC18 (DnaJ heat shock protein family (Hsp40) member C18)
- SEPTIN7 (septin 7)
- MSANTD3-TMEFF1 (MSANTD3-TMEFF1 readthrough)
- TUBB2A (tubulin beta 2A class IIa)
- ZNF835 (zinc finger protein 835)
- PCDHGA10 (protocadherin gamma subfamily A, 10)
- SYT11 (synaptotagmin 11)
- PCDHGB7 (protocadherin gamma subfamily B, 7)
- PCDHGA1 (protocadherin gamma subfamily A, 1)
- FOXG1 (forkhead box G1)
- SLC35F1 (solute carrier family 35 member F1)
- PCDHGA9 (protocadherin gamma subfamily A, 9)
- SALL3 (spalt like transcription factor 3)
- DPYSL5 (dihydropyrimidinase like 5)
- PCDHGB2 (protocadherin gamma subfamily B, 2)
- ZDHHC15 (zDHHC palmitoyltransferase 15)
- PCDHGC4 (protocadherin gamma subfamily C, 4)
- CLIP3 (CAP-Gly domain containing linker protein 3)
- PCDHGA4 (protocadherin gamma subfamily A, 4)
- NLGN2 (neuroligin 2)
- CTNND2 (catenin delta 2)
- ADGRL3 (adhesion G protein-coupled receptor L3)
- MAGED4 (MAGE family member D4)
- PCDHGB4 (protocadherin gamma subfamily B, 4)
- PEG3 (paternally expressed 3)
- PURG (purine rich element binding protein G)
- PCDHGC3 (protocadherin gamma subfamily C, 3)
- SMARCD3 (SWI/SNF related BAF chromatin remodeling complex subunit D3)
- GRIK3 (glutamate ionotropic receptor kainate type subunit 3)
- ASTN1 (astrotactin 1)
- DPYSL2 (dihydropyrimidinase like 2)
- CADM4 (cell adhesion molecule 4)
- INKA2 (inka box actin regulator 2)
- TRIM9 (tripartite motif containing 9)
- MIR9-1HG (MIR9-1 host gene)
- WSCD1 (WSC domain sialate O sulfotransferase 1)
- TTYH1 (tweety family member 1)
- NLGN3 (neuroligin 3)
- TMEFF1 (transmembrane protein with EGF like and two follistatin like domains 1)
- PCDHGB1 (protocadherin gamma subfamily B, 1)
- C2orf80 (chromosome 2 open reading frame 80)
- NIM1K (NIM1 serine/threonine protein kinase)
- PNMA8C (PNMA family member 8C)
- APBA2 (amyloid beta precursor protein binding family A member 2)
- FSD1 (fibronectin type III and SPRY domain containing 1)
- JAM2 (junctional adhesion molecule 2)
- PCDHGA2 (protocadherin gamma subfamily A, 2)
- PCDHGA7 (protocadherin gamma subfamily A, 7)
- PCDHGB5 (protocadherin gamma subfamily B, 5)
- TUBA1A (tubulin alpha 1a)
- PPP2R2B (protein phosphatase 2 regulatory subunit Bbeta)
- QKI (QKI, KH domain containing RNA binding)
- NOVA1 (NOVA alternative splicing regulator 1)
- OLFM2 (olfactomedin 2)
- PCDHGA3 (protocadherin gamma subfamily A, 3)
- PCDHGA6 (protocadherin gamma subfamily A, 6)
- ATAT1 (alpha tubulin acetyltransferase 1)
- ZNF677 (zinc finger protein 677)
- BAALC (BAALC binder of MAP3K1 and KLF4)
- SCHIP1 (schwannomin interacting protein 1)
- PCDHGB3 (protocadherin gamma subfamily B, 3)
- LRRC4B (leucine rich repeat containing 4B)
- ZNF853 (zinc finger protein 853)
- PCDHGB6 (protocadherin gamma subfamily B, 6)
- ZNF711 (ZFX family zinc finger ZNF711)

Set: ZIM2-AS1
